abnormal actin filament-based movement
Schizosaccharomyces pombe, PomBase single-locus phenotype annotations

A cell phenotype observed in the vegetative growth phase of the life cycle in which actin filament-based movement is abnormal. Actin filament-based movement is the movement of organelles or other particles along actin filaments, or sliding of actin filaments past each other, mediated by motor proteins.

Identifier: FYPO:0005900
Synonyms: abnormal actin filament-based movement during vegetative growth
Parent terms: is a abnormal cellular process during vegetative growth
Child terms with annotated genes: decreased actin filament-based movement (1); decreased rate of actin filament-based movement (1)

Genes whose perturbation gives this phenotype (1):
- fim1 (fimbrin): fim1-A2 (partial_amino_acid_deletion, Not assayed or wild type, microscopy) PMID:21642440; fim1delta (deletion, microscopy) PMID:21642440

Further genes annotated to more specific terms (2):
myo2, rlc1
